# viability: decreased

Organism: Saccharomyces cerevisiae S288C
Source: Saccharomyces Genome Database phenotype annotations

The proportion of cells in a sample that are viable, i.e. able to form colonies. Often measured by spotting aliquots of a dilution series on a plate.

Genes whose perturbation gives this phenotype (175):
- CDC42: conditional, classical genetics, permissive temperature (25°C), ~40% of cells fail to form microcolonies at the permissive temperature, as determined using a microc PMID:11706050
- BGL2: null, classical genetics PMID:15470095
- ATG7: null, classical genetics, nitrogen starvation PMID:10233148; reduction of function, classical genetics, nitrogen starvation PMID:10233150; reduction of function, classical genetics, nitrogen starvation PMID:8224160; 2 more
- MKT1: unspecified, heterozygous diploid PMID:18780730
- ATG29: null, classical genetics, nitrogen starvation PMID:16289106
- VPS29: null, classical genetics, nitrogen starvation PMID:12446664
- CYR1: null, classical genetics, elevated temperature (36°C), viability reduced by ~1/3 PMID:6371018
- RAD6: reduction of function, classical genetics, UV PMID:6381967
- DEP1 (Rpd3L histone deacetylase complex subunit DEP1): unspecified, classical genetics, 50% reduction in viability at late stationary phase PMID:8056324
- MOT2: null, classical genetics, YPD, decreased cell survival under nutrient-rich conditions PMID:40756277
- KAE1: reduction of function, classical genetics, severe effect on cell viability PMID:18951093; reduction of function, classical genetics, intermediate effect on cell viability PMID:18951093; reduction of function, classical genetics, severe effect on cell viability and severe growth defect PMID:18951093
- MCM1: reduction of function, classical genetics PMID:12509445
- TPS1: null, classical genetics PMID:8087890
- ATG10: null, classical genetics, nitrogen starvation PMID:10508157; reduction of function, classical genetics, nitrogen starvation PMID:8224160
- EST1: null, classical genetics, senescence manifested as a dramatic and steady decrease in viability late in outgrowth PMID:8978029
- ARB1: repressible, classical genetics, permissive temperature (30°C) PMID:32320318
- KAR9: null, classical genetics PMID:31358968
- ESP1 (separase): conditional, homozygous diploid, elevated temperature (36°C) PMID:3072479
- RPO21 (DNA-directed RNA polymerase II core subunit RPO21): conditional, classical genetics, elevated temperature (39°C) PMID:3299061
- CAM1: null, classical genetics PMID:17179749
- RPB5: conditional, large-scale survey, elevated temperature (34°C) PMID:18439903
- OST2: null, classical genetics, elevated temperature (37°C) PMID:16717427
- AIM32: overexpression, classical genetics, YPGal, decreased survival upon overexpression PMID:35779633
- ECO1: conditional, classical genetics, elevated temperature (37°C) PMID:9990855
- MCD4: conditional, classical genetics PMID:11470244
- FIG2: null, classical genetics, alpha-factor (10 ug/ml), marked decrease in viability; similar results in bilateral matings PMID:12455698
- TCP1: conditional, classical genetics, reduced temperature (15°C), linear increase in the number of inviable cells upon temperature shift PMID:1901944; conditional, classical genetics, elevated temperature (37°C), initial increase in viability for ~1-1.5 hrs, followed by loss of viability to ~ 1% by 17 hours, due PMID:7865875; conditional, classical genetics, reduced temperature (15°C), initial increase in viability for ~4 hrs, followed by loss of viability to ~ 40% after 24 hours, due PMID:7865875
- AIM14: null, classical genetics, alpha factor (100μg/ml), slight decrease in the survival rate relative to wt after pheromone treatment PMID:33671669
- SMP1: null, classical genetics PMID:12482976
- SCS22: null, classical genetics, nitrogen starvation, reduced survival after prolonged nitrogen starvation, as the result of a defect in micronucleophagy; PMID:39232457
- CDC21 (thymidylate synthase): conditional, homozygous diploid, elevated temperature (37°C) PMID:6223209
- ATG3 (Atg3p): null, classical genetics, nitrogen starvation PMID:9023185; reduction of function, classical genetics, nitrogen starvation PMID:8224160; reduction of function, classical genetics, nitrogen starvation PMID:8050581
- RAD52: null, classical genetics PMID:26966248
- MSS4: conditional, classical genetics, elevated temperature (37°C), cells start to die after 2 hours resulting in the accumulation of ghosts PMID:9624178
- VPS5: null, classical genetics, nitrogen starvation PMID:12446664
- STU2: reduction of function, classical genetics, severe defect in cell viability, exacerbated by treatment with low concentrations of benomyl PMID:33591274
- TAF3: overexpression, classical genetics, 2% galactose (galactose to induce overexpression) PMID:17951556
- ATG17: null, classical genetics, nitrogen starvation PMID:15743910; null, classical genetics, nitrogen starvation, viability is intermediate between that of wild type and other autophagy mutants such as atg1 PMID:15901835
- AAR2 (U5 snRNP complex subunit AAR2): conditional, large-scale survey, elevated temperature (34°C) PMID:18439903
- SIR3: null, classical genetics, decreased % CFU relative to WT starting at day 10 PMID:26399229
- ORC1: conditional, classical genetics, elevated temperature (37°C) | alpha-factor block release, loss of viability concurrent with entry into S-phase PMID:16716188
- RAP1 (DNA-binding transcription factor RAP1): overexpression, classical genetics, viability ~72% of control; death rate ~12% per cell division PMID:2225074
- ATG16: null, classical genetics, nitrogen starvation PMID:10406794; reduction of function, classical genetics, nitrogen starvation PMID:8224160
- ATG8: null, classical genetics, nitrogen starvation PMID:9649430; reduction of function, classical genetics, nitrogen starvation PMID:8224160; null, classical genetics, nitrogen starvation, decreased survival (CFU) relative to wt in nitrogen starvation media at 15 days PMID:38258560
- DHH1: null, classical genetics, nitrogen starvation, partial viability after prolonged nitrogen starvation PMID:30973873
- PPA2: null, classical genetics PMID:27523598
- PMT1: null, classical genetics, nitrogen starvation, decreased survival (CFU) relative to wt in nitrogen starvation media at 15 days PMID:38258560
- SKM1: overexpression, classical genetics, YEP galactose PMID:9044278
- TRS85: null, classical genetics, nitrogen starvation PMID:24329977
- MDM1: null, classical genetics, nutrient starvation, Mdm1p is critical for survival during nutrient starvation PMID:33740659
- ILS1: conditional, classical genetics, elevated temperature (32°C), viability reduced by ~1/6 PMID:6371018
- ATG2: reduction of function, classical genetics, nitrogen starvation PMID:8224160; null, classical genetics, nitrogen starvation PMID:11382760; null, classical genetics, nitrogen starvation PMID:11675007; 1 more
- VPS52: null, classical genetics, nitrogen starvation PMID:12446664
- CDC28: conditional, classical genetics, elevated temperature (38°C), viability reduced by ~30% PMID:6371018
- ORC5: conditional, classical genetics, elevated temperature (37°C) | alpha-factor block release, loss of viability concurrent with entry into S-phase PMID:16716188
- CGI121: null, classical genetics, severe effect on cell viability, with no growth detected PMID:18951093; reduction of function, classical genetics, intermediate effect on cell viability PMID:18951093
- RPH1: overexpression, classical genetics, nitrogen starvation, reduced survival rate after long term starvation PMID:25660547
- BRE2: null, classical genetics, enhanced cell death during chronological aging PMID:24497836
- TPK1: null, classical genetics, HO-induced break, reduced survival rate after an HO-induced double stranded break PMID:33008596
- UBP3: null, classical genetics, nitrogen starvation, gradual decrease in viability due to a ribophagy defect PMID:27442630
- KAR1: conditional, classical genetics, elevated temperature (37°C), viability decreased within 2 hours and reached 10% within 6 hours PMID:8070654
- CDC3: conditional, homozygous diploid, elevated temperature (37°C) PMID:6223209
- CTF19: null, classical genetics, decreased number of viable spores after meiosis PMID:33157029; reduction of function, classical genetics, decreased number of viable spores after meiosis PMID:33157029
- ORC2: conditional, classical genetics, elevated temperature (37°C) | alpha-factor block release, loss of viability concurrent with entry into S-phase PMID:16716188
- CTF4: null, homozygous diploid, only 39% viable spores, compared to 93% for wild-type PMID:1448101
- YPT6: null, classical genetics, nitrogen starvation | elevated temperature (37°C), significant heat stress-dependent survival defect indicative of an autophagy defect; intermediate at PMID:27462928
- BRO1: null, classical genetics, postlogarthmic | permissive temperature (30°C), null mutant displays a large decrease in viability at high cell density suggesting defective regulat PMID:8649366
- LCD1: overexpression, classical genetics, UV irradiation (40 J/m2) | alpha-factor block release, 5% survival PMID:11707419; overexpression, classical genetics, UV irradiation (50 J/m2) | nocodazole block release, 7% survival PMID:11707419; overexpression, classical genetics, UV (50J/m2), increased lethality due to hyperactivation of the DNA damage checkpoint response PMID:34871443
- PEP4: null, classical genetics, chronological aging due to nutrient limitation, large decrease in clonogenic survival starting at day three of aging PMID:21593793; null, classical genetics, nitrogen starvation, significant and rapid decrease in viability due to loss of both nonselective and selective autophagy PMID:27442630
- MEU1: null, classical genetics, decreased viability in the untreated null mutant; 66.2% viability at 4 days compared to 89.6% in wt  PMID:40375736
- RAS2: activation, classical genetics, synthetic medium, loss of viability when grown to saturation in SD medium PMID:2981630; overexpression, classical genetics, selective minimal | stationary, overexpression of the S225 non-phosphorylatable, constitutively active allele of RAS2 results in a s PMID:38002301; overexpression, classical genetics, selective minimal | stationary, overexpression of the S225 phosphomimetic, constitutively active allele of RAS2 results in a signifi PMID:38002301
- ATG22: null, classical genetics, nitrogen starvation, gradual loss of viability that is less severe than the atg1 null; viability can be restored by addit PMID:17021250
- MID1: null, classical genetics PMID:29042437; reduction of function, classical genetics PMID:29042437
- FSH1: overexpression, classical genetics, decreased survival (CFU) relative to wt PMID:30776074
- ATG11: reduction of function, classical genetics, nitrogen starvation PMID:8901576
- VPS30: null, classical genetics, nitrogen starvation PMID:9712845; reduction of function, classical genetics, nitrogen starvation PMID:9712845; reduction of function, classical genetics, nitrogen starvation PMID:8224160
- TLC1 (ncRNA): null, classical genetics, senescence manifested as a dramatic and steady decrease in viability late in outgrowth; delayed rela PMID:8978029; null, classical genetics PMID:25822194; null, classical genetics, faster rate of senescence due to defects in telomere maintenance; rate of senescence further increas PMID:36416860
- ATG21: null, classical genetics, nitrogen starvation PMID:11852075
- TOP2: conditional, classical genetics, permissive temperature (30°C), loss of viability (53%) relative to wt; further reduced at elevated temperatures PMID:16364307; overexpression, classical genetics, increased swelling, lysis, loss of the rounded shape and loss of membrane integrity, morphologies as PMID:42679034
- RIM15: null, classical genetics PMID:27633130
- MPS1: conditional, homozygous diploid, elevated temperature (36°C), <10% viable cells PMID:1869587; conditional, classical genetics, <1% of cells are viable after three generations PMID:15668173
- PUT1: null, classical genetics PMID:34442729
- PTC6: null, classical genetics, prolonged incubation in synthetic lactate medium PMID:17166847
- ATG12 (Atg12p): null, classical genetics, nitrogen starvation PMID:9759731; reduction of function, classical genetics, nitrogen starvation PMID:8224160
- CDC4: conditional, homozygous diploid, elevated temperature (37°C) PMID:6223209; conditional, classical genetics, elevated temperature (36°C), viability reduced by ~75% PMID:6371018
- MEC1: reduction of function, classical genetics, Mutant defective in recovery after DNA repair PMID:31340146
- NSE4: conditional, large-scale survey, elevated temperature (34°C) PMID:18439903
- ARL1: null, classical genetics, nitrogen starvation | elevated temperature (37°C), significant heat stress-dependent survival defect indicative of an autophagy defect; intermediate at PMID:27462928
- PSF2: conditional, large-scale survey, elevated temperature (34°C) PMID:18439903
- SCW4: null, classical genetics PMID:15470095; overexpression, classical genetics PMID:17315268
- VPS4: null, classical genetics, nitrogen starvation PMID:12446664
- PAT1: null, classical genetics, reduction in viability assayed by plating efficiency; 54% of unbudded cells die within two generatio PMID:8972867
- VID24: null, homozygous diploid, viability decreased from 136 - 188 hours PMID:32248437
- PPM1: null, classical genetics PMID:11060018
- TUB4: repressible, classical genetics PMID:8707828
- ATG4: null, classical genetics, nitrogen starvation PMID:9649430; reduction of function, classical genetics, nitrogen starvation PMID:8224160
- MDV1: null, homozygous diploid, decreased spore viability; an elevated proportion of spores germinate but are unable to complete mor PMID:15254264
- TEF4: null, classical genetics PMID:17179749
- ATG15: null, classical genetics, nitrogen starvation PMID:11085977; null, classical genetics, mutant exhibits reduced viability after 7-9 days culture in synthetic complete medium PMID:26061644
- ARP2: conditional, classical genetics, elevated temperature (37°C), decrease in viability 1-2 hrs after shift, with only 10-20% of initial cells recoverable at 25 deg C PMID:8698808
- BEM3: reduction of function, classical genetics, cells accumulate as unbudded cells with unpolarized actin PMID:17914457
- CCT4: reduction of function, classical genetics, permissive temperature (25°C), viability decreased by ~25% after 6 hr PMID:7916461
- ATG18: null, classical genetics, nitrogen starvation PMID:11707261; null, classical genetics, nitrogen starvation PMID:11739783
- DPB2: conditional, classical genetics, permissive temperature (23°C), ~55% viability relative to wt PMID:18245343; conditional, classical genetics, permissive temperature (23°C), ~80% viability relative to wt PMID:18245343; conditional, classical genetics, permissive temperature (23°C), ~50% viability relative to wt PMID:18245343
- MGA2: overexpression, classical genetics, toxic when overexpressed PMID:32077151
- CWC2: conditional, large-scale survey, elevated temperature (32°C) PMID:18439903
- APC4 (anaphase promoting complex subunit 4): conditional, classical genetics, elevated temperature (32°C) PMID:18439903
- MPH1: null, classical genetics PMID:26966248
- SCP160: null, classical genetics PMID:22832273
- FIS1: null, homozygous diploid, decreased spore viability; an elevated proportion of spores germinate but are unable to complete mor PMID:15254264
- RNR4: unspecified, homozygous diploid, UV irradiation (254 nm) PMID:2693950
- SPP1: null, classical genetics, enhanced cell death during chronological aging PMID:24497836
- UBI4: overexpression, classical genetics, Ub-wt PMID:33662424; overexpression, classical genetics PMID:33662424
- VPS27: null, classical genetics, nitrogen starvation PMID:12446664
- ATG13: null, classical genetics, nitrogen starvation PMID:9224892; reduction of function, classical genetics, nitrogen starvation PMID:8224160; null, classical genetics, nitrogen starvation, complete loss of viability after prolonged nitrogen starvation PMID:30973873
- CLB4: null, classical genetics, glucose-starvation, survival markedly reduced relative to wt after 6 hrs or more of glucose starvation PMID:31853970
- IRE1: null, classical genetics, post-diauxic shift PMID:31346745
- BRE5: null, classical genetics, nitrogen starvation, gradual decrease in viability due to a ribophagy defect PMID:27442630
- SLA1: overexpression, classical genetics, 2% galactose (galactose to induce overexpression) PMID:17951556
- PUT3: null, classical genetics PMID:34442729
- SCS2: null, classical genetics, nitrogen starvation, reduced survival after prolonged nitrogen starvation, as the result of a defect in micronucleophagy; PMID:39232457
- VPS53: null, classical genetics, nitrogen starvation PMID:12446664
- ART5: overexpression, classical genetics, 2% galactose (galactose to induce overexpression) PMID:17951556
- EST2: unspecified, classical genetics, senescence manifested as a dramatic and steady decrease in viability late in outgrowth PMID:8978029
- POL3: dominant negative, heterozygous diploid, sporulation is normal, but all spores are inviable PMID:24388879
- ATG23: null, classical genetics, nitrogen starvation, loss of viability is less severe than for some autophagy mutants PMID:14504273
- MMS4: null, classical genetics PMID:18615017
- MTE1: null, classical genetics PMID:26966248
- MCD1: conditional, classical genetics, elevated temperature (37°C) | nocodazole treated, inviability enhanced after arrest in M phase PMID:9335334
- ATG9: null, classical genetics, SD(-N), <0.1% survival after 3 days PMID:10662773; null, classical genetics, nitrogen starvation PMID:10735854; reduction of function, classical genetics, nitrogen starvation PMID:8224160; 1 more
- WHI2: null, classical genetics, significant loss of viability at the diauxic shift (24 hrs) PMID:19208759
- AKL1: overexpression, classical genetics PMID:28069741
- VPS51: null, classical genetics, nitrogen starvation PMID:12446664
- ATG5: reduction of function, classical genetics, nitrogen starvation PMID:8224160; null, classical genetics, nitrogen starvation PMID:8921905; null, classical genetics, nitrogen starvation, reduced survival of the nitrogen-deprived null mutant; addition of nicotinamide significantly improv PMID:36413951
- MIF2: conditional, classical genetics, elevated temperature (37°C), arrested cells rapidly lose viability; pre-incubation with alpha factor rescues the lose of viabilit PMID:8408221
- SPT23: overexpression, classical genetics, toxic when overexpressed PMID:32077151
- EST3: unspecified, classical genetics, senescence manifested as a dramatic and steady decrease in viability late in outgrowth PMID:8978029
- CHO2: null, homozygous diploid, synthetic medium lacking phospholipid precursors, viability is significantly decreased after prolonged growth PMID:3066687
- IES6 (Ies6p): null, classical genetics, substantial proportion of cells in mid-log cultures are inviable, consistent with lethality resultin PMID:23207916
- ATE1: overexpression, classical genetics, overexpression results in growth repression and a marked reduction in cell viability with increased  PMID:27685622
- SLD5: conditional, large-scale survey, elevated temperature (32°C) PMID:18439903
- NUD1: conditional, classical genetics, elevated temperature (37°C), cell viability decreases at elevated temperature with 52% of cells permeable to propidium iodide by  PMID:15313466
- CDC13: unspecified, classical genetics, senescence manifested as a dramatic and steady decrease in viability late in outgrowth; delayed rela PMID:8978029
- ATG14: null, classical genetics, nitrogen starvation PMID:9712845; reduction of function, classical genetics, nitrogen starvation PMID:9712845; reduction of function, classical genetics, nitrogen starvation PMID:8224160; 1 more
- MYO2: reduction of function, classical genetics PMID:31358968
- TRS20 (TRAPP subunit TRS20): conditional, classical genetics, nitrogen starvation PMID:24329977
- SMC5: conditional, classical genetics, elevated temperature (36°C) PMID:16452135
- FSH2: overexpression, classical genetics, decreased survival (CFU) relative to wt PMID:30776074
- ATG1: null, classical genetics, nitrogen starvation PMID:9190802; null, classical genetics, nitrogen starvation PMID:9224897; reduction of function, classical genetics, nitrogen starvation PMID:8224160; 7 more
- MCM4: null, classical genetics PMID:21242538
- LSM1: overexpression, classical genetics PMID:19596813
- GPC1 (glycerophosphocholine acyltransferase): null, classical genetics, inositol-free medium, mutant lags in growth reinitiation when recultured in inositol-free medium after 3 days in stationar PMID:30514764
- CDC24: conditional, homozygous diploid, elevated temperature (37°C) PMID:6223209; conditional, classical genetics, elevated temperature (36°C), viability reduced by ~1/3 PMID:6371018
- REV1: reduction of function, classical genetics, UV PMID:6381967
- VPS54: null, classical genetics, nitrogen starvation PMID:12446664
- DNM1: null, homozygous diploid, decreased spore viability; an elevated proportion of spores germinate but are unable to complete mor PMID:15254264
- CNA1: null, classical genetics, alpha-factor (60 nM), rapid decline in viability to 4% after 6 hours; partially rescued by 200 mM CaCl2 PMID:9190206; null, classical genetics, incubation with 60 nM alpha-factor, in Ca2+ deficient medium, 10% viable cells after 10 hrs compared to 52% in wildtype cells PMID:9190206
- SET1: null, classical genetics, enhanced cell death during chronological aging PMID:24497836; null, classical genetics, faster rate of senescence due to defects in telomere maintenance; rate of senescence further increas PMID:36416860
- TIM17: reduction of function, classical genetics, viability is severely impaired PMID:37344598; reduction of function, classical genetics, viability is greatly reduced PMID:37344598
- PEX6: null, classical genetics PMID:18656474
- ARP3: conditional, classical genetics, elevated temperature (37°C), 39% reduction in plating efficiency after 1 hr hour and 90% after 2 hr PMID:9210376
- CIS3: null, classical genetics PMID:15470095
- REV3: reduction of function, classical genetics, UV PMID:6381967
- FUN30: overexpression, classical genetics PMID:19956593
- FSH3: overexpression, classical genetics, decreased survival (CFU) relative to wt PMID:30776074
- ARP4 (Arp4p): conditional, classical genetics, permissive temperature (25°C), viability decreases from 90% to 75% in log phase cells and from 70% to 55% in seven day old stationa PMID:16672275
- ATG31: null, classical genetics, nitrogen starvation PMID:17362880
- PNC1: null, classical genetics, glucose to acetate shift, transient accelerated loss in viability at 24 and 48 hr following shift PMID:19138656
- BUD32: reduction of function, classical genetics, intermediate effect on cell viability PMID:18951093; reduction of function, classical genetics, moderate effect on cell viability PMID:18951093; reduction of function, classical genetics, severe effect on cell viability PMID:18951093
- NCS2: unspecified, heterozygous diploid PMID:18780730
- SMC1: conditional, classical genetics, elevated temperature (36°C), rapid reduction in viability at elevated temperature; only 3% of cells are viable after 4 hours; >80 PMID:8276886
- RPT5: overexpression, classical genetics PMID:7754704
- XRN1: null, classical genetics, reduction in viability under standard rich culture conditions PMID:38011112
- PRO1: null, classical genetics, nitrogen starvation, gradual decrease in viability due to a ribophagy defect PMID:27442630
- SOD1: null, classical genetics, significant loss of viability due to toxic effects PMID:27656112; unspecified, classical genetics PMID:27656112; null, classical genetics, double-strand break (DSB), enhanced cytotoxicity relative to wt after induction of a single DSB PMID:39018963

Further genes annotated to more specific terms (21):
HMG1 CMP2 ATG39 AAC3 SOD2 POR1 BUB1 RIM13 ARO4 VPS34 AHA1 ARO3 MDM10 MIR1 GTR1 RIM101 YAP1 ADK1 HOG1 TDH1 YFH1

Child terms with annotated genes: viability: decreased (N-acetylsphingosine) (7); viability: decreased (cisplatin) (4); viability: decreased (phenylalanine) (1); viability: decreased (iron(3+)) (1); viability: decreased (tyrosine) (1); viability: decreased (methyl methanesulfonate) (1); viability: decreased (phleomycin D1) (1); viability: decreased (2-dimethylaminoethyl chloride hydrochloride) (1); viability: decreased (mechlorethamine) (1); viability: decreased (benomyl) (1); viability: decreased (nocodazole) (1); viability: decreased (propionic acid) (1); viability: decreased (glycerol) (1); viability: decreased (hydrogen peroxide) (4); viability: decreased (1,4-dithiothreitol) (1); viability: decreased (trans-anethole) (1); viability: decreased (hydroxyurea) (1); viability: decreased (sodium chloride) (1); viability: decreased (sirolimus) (1); viability: decreased (ethanol) (1); viability: decreased (calcium dichloride) (1); viability: decreased (simvastatin) (1)
